Organism: Macaca mulatta
Source: Gene Ontology annotations
Aspect: cellular component
Evidence codes: IBA biological aspect of ancestor; IEA electronic annotation

Genes annotated directly (5):
- MIS12 (MIS12 kinetochore complex component): part of, IBA; IEA
- DSN1 (DSN1 component of MIS12 kinetochore complex): part of, IBA; IEA
- PMF1 (polyamine modulated factor 1): part of, IEA
- NSL1 (NSL1 component of MIS12 kinetochore complex): part of, IBA; IEA
- BGLAP (bone gamma-carboxyglutamate protein): part of, IEA

GO term: MIS12/MIND type complex
A multiprotein kinetochore subcomplex that binds to centromeric chromatin and forms part of the outer kinetochore. It helps to recruit outer kinetochore subunits that will bind to microtubules. In humans, it consists of MIS12, DSN1, NSL1 and PMF1.
Identifier: GO:0000444
Synonyms: MIND complex
Parent terms: is a outer kinetochore
